Organism: Mus musculus
Source: MSigDB 2026.2.Mm, Mammalian Phenotype Ontology

Members (124):
- Pdcd1 (programmed cell death 1)
- Nlrp3 (NLR family, pyrin domain containing 3)
- Il10rb (interleukin 10 receptor, beta)
- Hif1a (hypoxia inducible factor 1, alpha subunit)
- Birc3 (baculoviral IAP repeat-containing 3)
- Nfkbid (nuclear factor of kappa light polypeptide gene enhancer in B cells inhibitor, delta)
- Il6st (interleukin 6 signal transducer)
- Stat6 (signal transducer and activator of transcription 6)
- Dusp22 (dual specificity phosphatase 22)
- Socs2 (suppressor of cytokine signaling 2)
- E2f1 (E2F transcription factor 1)
- Nfil3 (nuclear factor, interleukin 3, regulated)
- Socs4 (suppressor of cytokine signaling 4)
- Il13 (interleukin 13)
- Il13ra2 (interleukin 13 receptor, alpha 2)
- Comt (catechol-O-methyltransferase)
- Vsir (V-set immunoregulatory receptor)
- Rnf128 (ring finger protein 128)
- Dusp10 (dual specificity phosphatase 10)
- Slc33a1 (solute carrier family 33 (acetyl-CoA transporter), member 1)
- Birc2 (baculoviral IAP repeat-containing 2)
- Mefv (Mediterranean fever)
- Ctla4 (cytotoxic T-lymphocyte-associated protein 4)
- Il21r (interleukin 21 receptor)
- Dtx1 (deltex 1, E3 ubiquitin ligase)
- Ccr4 (C-C motif chemokine receptor 4)
- Efs (embryonal Fyn-associated substrate)
- Klrc1 (killer cell lectin-like receptor subfamily C, member 1)
- Tnfsf12 (tumor necrosis factor (ligand) superfamily, member 12)
- Il20rb (interleukin 20 receptor beta)
- Timd2 (T cell immunoglobulin and mucin domain containing 2)
- Cd86 (CD86 antigen)
- Cd274 (CD274 antigen)
- Mmp9 (matrix metallopeptidase 9)
- Icosl (icos ligand)
- Zbtb7b (zinc finger and BTB domain containing 7B)
- Pla2g2d (phospholipase A2, group IID)
- Sesn1 (sestrin 1)
- Tslp (thymic stromal lymphopoietin)
- Adamts2 (ADAM metallopeptidase with thrombospondin type 1 motif 2)
- Stk17b (serine/threonine kinase 17b (apoptosis-inducing))
- Itk (IL2 inducible T cell kinase)
- Ptpn2 (protein tyrosine phosphatase, non-receptor type 2)
- Tnfsf10 (tumor necrosis factor (ligand) superfamily, member 10)
- Klrk1 (killer cell lectin-like receptor subfamily K, member 1)
- Ccr5 (C-C motif chemokine receptor 5)
- Trim27 (tripartite motif-containing 27)
- Pdcd1lg2 (programmed cell death 1 ligand 2)
- Mark2 (MAP/microtubule affinity regulating kinase 2)
- Hcst (hematopoietic cell signal transducer)
- Clec4n (C-type lectin domain family 4, member n)
- 1700016L21Rik (RIKEN cDNA 1700016L21 gene)
- Il27 (interleukin 27)
- Ifnb1 (interferon beta 1, fibroblast)
- Itgb2 (integrin beta 2)
- Timd4 (T cell immunoglobulin and mucin domain containing 4)
- Zfp683 (zinc finger protein 683)
- Zc3h12a (zinc finger CCCH type containing 12A)
- Clnk (cytokine-dependent hematopoietic cell linker)
- Mir125a (microRNA 125a)
- Rsad2 (radical S-adenosyl methionine domain containing 2)
- Stx11 (syntaxin 11)
- Vtcn1 (V-set domain containing T cell activation inhibitor 1)
- Cd19 (CD19 antigen)
- Il27ra (interleukin 27 receptor, alpha)
- Rag2 (recombination activating gene 2)
- Cd276 (CD276 antigen)
- Gadd45b (growth arrest and DNA-damage-inducible 45 beta)
- Lat (linker for activation of T cells)
- Ccr6 (C-C motif chemokine receptor 6)
- Gpr34 (G protein-coupled receptor 34)
- Il19 (interleukin 19)
- Igha (immunoglobulin heavy constant alpha)
- Prdm11 (PR domain containing 11)
- Il5 (interleukin 5)
- Pip4k2c (phosphatidylinositol-5-phosphate 4-kinase, type II, gamma)
- Adamts14 (ADAM metallopeptidase with thrombospondin type 1 motif 14)
- Casp12 (caspase 12)
- Ido1 (indoleamine 2,3-dioxygenase 1)
- Cimap2 (ciliary microtubule associated protein 2)
- Tnfaip8l2 (tumor necrosis factor, alpha-induced protein 8-like 2)
- Gnai2 (G protein subunit alpha i2)
- Muc2 (mucin 2)
- Cd247 (CD247 antigen)
- Pilrb1 (paired immunoglobin-like type 2 receptor beta 1)
- Il4 (interleukin 4)
- Tnf (tumor necrosis factor)
- Dmd (dystrophin, muscular dystrophy)
- Mst1r (macrophage stimulating 1 receptor (c-met-related tyrosine kinase))
- Sstr4 (somatostatin receptor 4)
- Sh2d1b1 (SH2 domain containing 1B1)
- Stk4 (serine/threonine kinase 4)
- Ifngr1 (interferon gamma receptor 1)
- Ccr1 (C-C motif chemokine receptor 1)
- Sit1 (suppression inducing transmembrane adaptor 1)
- 5730403I07Rik (RIKEN cDNA 5730403I07 gene)
- Prf1 (perforin 1 (pore forming protein))
- Mir21a (microRNA 21a)
- Pparg (peroxisome proliferator activated receptor gamma)
- Pdlim2 (PDZ and LIM domain 2)
- B3gnt6 (UDP-GlcNAc:betaGal beta-1,3-N-acetylglucosaminyltransferase 6)
- Gpr15 (G protein-coupled receptor 15)
- Il10 (interleukin 10)
- Arl4d (ADP-ribosylation factor-like 4D)
- Tsc22d3 (TSC22 domain family, member 3)
- Flg (filaggrin)
- Rnf20 (ring finger protein 20)
- Rhbdd3 (rhomboid domain containing 3)
- Clec4d (C-type lectin domain family 4, member d)
- Rnf43 (ring finger protein 43)
- Pecam1 (platelet/endothelial cell adhesion molecule 1)
- Vipr2 (vasoactive intestinal peptide receptor 2)
- Lat2 (linker for activation of T cells family, member 2)
- Ccr2 (C-C motif chemokine receptor 2)
- Lgals1 (lectin, galactose binding, soluble 1)
- Nos2 (nitric oxide synthase 2, inducible)
- Tnfsf13 (tumor necrosis factor (ligand) superfamily, member 13)
- Marco (macrophage receptor with collagenous structure)
- Ebi3 (Epstein-Barr virus induced gene 3)
- Tgfb1 (transforming growth factor, beta 1)
- Cd28 (CD28 antigen)
- Lgals3 (lectin, galactose binding, soluble 3)
- Tnfrsf21 (tumor necrosis factor receptor superfamily, member 21)
- Mbp (myelin basic protein)

Gene set: MP_INCREASED_INTERFERON_GAMMA_SECRETION
increase in the production or release of the major interferon produced by mitogenically or antigenically stimulated lymphocytes that is involved in immunoregulation
Exact source: MP:0008566
